Relations of Homo sapiens HGFAC in curated interaction databases, through Pathway Commons

HGFAC interacts with APBB2 (IntAct/BioGRID) [PMID 28514442]; APBB3 (IntAct/BioGRID) [PMID 28514442, 33961781]; APPBP2 (IntAct/BioGRID) [PMID 32296183]; CCHCR1 (IntAct/BioGRID) [PMID 32296183]; CENPH (BioGRID) [PMID 33961781]; F2 (HPRD) [PMID 8226803]; FCGRT (IntAct/BioGRID) [PMID 28514442, 33961781]; GOLM1 (IntAct/BioGRID) [PMID 32296183]; HGF (IntAct/DIP/HPRD) [PMID 8631970, 20004165]; HNF1A (BIND) [PMID 14988562]; KLKB1 (HPRD) [PMID 8226803]; MET (DIP) [PMID 9537587]; NRSN1 (BioGRID) [PMID 33961781]; POTEF (BioGRID) [PMID 33961781]; PPP3CC (BioGRID) [PMID 33961781]; RAB11FIP5 (BioGRID) [PMID 31536960]; RABGEF1 (IntAct/BioGRID) [PMID 28514442, 33961781]; RAE1 (BioGRID) [PMID 33961781]; SERPINA5 (IntAct/BioGRID) [PMID 28514442, 33961781]; SLC30A2 (IntAct/BioGRID) [PMID 32296183]; SOST (IntAct/BioGRID) [PMID 22206666]; SPINT1 (BIND/IntAct/DIP/BioGRID/HPRD) [PMID 11013244, 15713485, 20004165, 33961781]; SPINT2 (IntAct/BioGRID/HPRD) [PMID 9346890, 28514442, 33961781]; TMEM74 (BioGRID) [PMID 33961781]; TMX1 (BioGRID) [PMID 33961781].
HGFAC interacts with TRIM68 (BioGRID) [PMID 33961781]; VSIG1 (IntAct/BioGRID) [PMID 32296183].